# Mitochondrial depletion

Organism: Homo sapiens
Source: Human Phenotype Ontology gene annotations

An abnormal reduction in mitochondrial DNA content of cells.

Genes with this phenotype in their diseases (4):
- FBXL4 (F-box and leucine rich repeat protein 4): mitochondrial DNA depletion syndrome 13 (OMIM:615471, 18/20)
- MPV17 (mitochondrial inner membrane protein MPV17): mitochondrial DNA depletion syndrome 6 (hepatocerebral type) (OMIM:256810, 7/7)
- NEB (nebulin): nemaline myopathy 2 (OMIM:256030)
- TTN (titin): early-onset myopathy with fatal cardiomyopathy (OMIM:611705)

Further genes annotated to more specific terms (20):
- AGK (acylglycerol kinase)
- ATP5F1A (ATP synthase F1 subunit alpha)
- DGUOK (deoxyguanosine kinase)
- DNA2 (DNA replication helicase/nuclease 2)
- FASTKD5 (FASTK mitochondrial RNA regulator 5)
- GUK1 (guanylate kinase 1)
- LIG3 (DNA ligase 3)
- MGME1 (mitochondrial genome maintenance exonuclease 1)
- OPA1 (OPA1 mitochondrial dynamin like GTPase)
- POLG (DNA polymerase gamma, catalytic subunit)
- POLG2 (DNA polymerase gamma 2, accessory subunit)
- RRM1 (ribonucleotide reductase catalytic subunit M1)
- RRM2B (ribonucleotide reductase regulatory TP53 inducible subunit M2B)
- SLC25A10 (solute carrier family 25 member 10)
- SLC25A4 (solute carrier family 25 member 4)
- SUCLG1 (succinate-CoA ligase GDP/ADP-forming subunit alpha)
- TFAM (transcription factor A, mitochondrial)
- TK2 (thymidine kinase 2)
- TOP3A (DNA topoisomerase III alpha)
- TWNK (twinkle mtDNA helicase)

Identifier: HP:0030059
Parent terms: is a Abnormality of mitochondrial metabolism
Child terms with annotated genes: Depletion of mitochondrial DNA in liver (3); Depletion of mitochondrial DNA in muscle tissue (21)
